Set: ant2
Species: Homo sapiens
Database: Harmonizome dataset GeneRIF Biological Term Annotations
Set type: biological term
Association: gene-biological term associations from literature-supported statements describing functions of genes
Measurement: association by literature curation

Genes (15):
SOCS1 SLC25A5 SLC25A4 MMS19 CIAO2B MMP14 TNFRSF10D TNFRSF10A DNMT1 MIR636 SLC25A31 SLC25A5P8 SIRT4 CSNK1E TNFRSF10B
